GO term: angiogenin-PRI complex
Species: Sus scrofa
Database: Gene Ontology annotations
Description: A stable heterodimer of angiogenin and placental ribonuclease inhibitor; interaction between angiogenin and PRI prevents angiogenin binding to its receptor to stimulate angiogenesis.
Identifier: GO:0032311
Synonyms: angiogenin-placental ribonuclease inhibitor complex
Parent terms: is a extracellular protein-containing complex
Aspect: cellular component
Evidence codes: IBA biological aspect of ancestor; IEA electronic annotation

Genes annotated directly (2):
- ANG (angiogenin): part of, IEA
- RNH1 (ribonuclease/angiogenin inhibitor 1): part of, IEA; IBA
